Organism: Mus musculus
Source: Alliance of Genome Resources disease annotations
Evidence codes: IEA electronic annotation

Associated genes (2):
- Shh (sonic hedgehog signaling molecule): implicated via orthology, IEA based on SHH (Hsa)
- Lmbr1 (limb region 1): implicated via orthology, IEA based on LMBR1 (Hsa)

Disease: hypoplastic or aplastic tibia with polydactyly
A syndrome characterized by preaxial polydactyly of the hands and feet and hypoplasia or aplasia of the tibia that has material basis in heterozygous mutation in the SHH regulatory region (ZRS) located in intron 5 of the LMBR1 gene on chromosome 7q36.3.
Identifier: DOID:0111564
Synonyms: absence of tibia with polydactyly; absent tibia-polydactyly syndrome; hypoplasia of tibia with polydactyly; hypoplasia or aplasia of tibia with polydactyly; hypoplastic tibiae-postaxial polydactyly syndrome; polydactyly with absent tibia
Parent terms: is a autosomal dominant disease; is a polydactyly; is a syndrome; is a Ectromelia; is a Absence of Tibia
